Organism: Aspergillus nidulans FGSC A4
Source: Gene Ontology annotations
Aspect: cellular component
Evidence codes: IBA biological aspect of ancestor; IEA electronic annotation

Genes annotated directly (2):
- ANIA_01981: part of, IBA; IEA
- ANIA_03747: part of, IBA; IEA

GO term: Rab-protein geranylgeranyltransferase complex
An protein-containing complex which catalyzes of the transfer of a geranyl-geranyl group from geranylgeranyl pyrophosphate to a Rab protein. In mammals it is composed of an alpha and a beta subunit, and associates with an accessory protein Rep (Rab escort protein).
Identifier: GO:0005968
Synonyms: GGTase-II complex; Rab geranylgeranyltransferase complex; RabGGTase complex
Parent terms: is a transferase complex; part of cytoplasm
